histone deacetylase activity, NAD-dependent
Macaca mulatta, Gene Ontology annotations

Catalysis of the reaction: N(6)-acetyl-L-lysyl-[histone] + NAD+ + H2O = L-lysyl-[protein] + 2''-O-acetyl-ADP-D-ribose + nicotinamide. This reaction transfers an acetyl group from a histone to NAD, producing nicotinamide.

Identifier: GO:0017136
Synonyms: NAD-dependent histone deacetylase activity; NAD-dependent histone lysine deacetylase activity
Parent terms: is a histone deacetylase activity; is a NAD-dependent protein lysine deacetylase activity
Child terms with annotated genes: histone H3K14 deacetylase activity, NAD-dependent (1); histone H3K9 deacetylase activity, NAD-dependent (2); histone H4K16 deacetylase activity, NAD-dependent (2); histone H3K18 deacetylase activity, NAD-dependent (2); histone H3K56 deacetylase activity, NAD-dependent (1)
Aspect: molecular function
Evidence codes: IBA biological aspect of ancestor; IEA electronic annotation

Genes annotated directly (5):
- SIRT5 (sirtuin 5): enables, IBA
- SIRT3 (sirtuin 3): enables, IBA
- SIRT1 (sirtuin 1): enables, IEA
- SIRT2 (sirtuin 2): enables, IEA; IBA
- SIRT6 (sirtuin 6): enables, IEA

Further genes annotated to more specific terms (1):
SIRT7
